Transcription factor: ZNF781 (zinc finger protein 781 (pseudogene))
Species: Homo sapiens
Database: ChEA3 tissue library, breast
Content: genes co-expressed with the factor in samples of this tissue

Co-expressed genes (300):
ZNF33CP, RP11-319C21.1, RP11-32B5.5, HMBOX1, RP11-136I14.3, CST9LP1, AC110299.5, GRAMD4P5, RP11-550A9.1, RP4-635A23.4, GJA6P, AHCYP3, BTN3A1, TEX11, RPL21P116, RBM22P13, RP11-810O3.2, UBE2Q2P16, ZNF540, RP11-241K18.2, RP11-214J9.1, TIPE1, CDY1, UBE2Q2P1, RP1-153P14.3,
EEPD1, GAPDHP75, SNRPCP1, IGHV1-14, CAV2, RP6-43L17.1, CTD-2017C7.3, AC092651.1, MRPL49P1, RP1-37E16.12, RP11-192M23.1, AL031664.1, RPL12P34, REC8, RP11-346E8.1, RSU1P2, UBQLN4P2, RP11-256K7.1, ZNF652P1, GIMD1, AC013470.6, WASHC2FP, PROX2, GDAP1L1, GNL3,
PDZD9, RP11-144G6.13, COX7A2P2, AC098828.3, KRTAP24-1, RPL34P34, ZNF649, CYP4F25P, SHCBP1L, IL2RA, HMGB1P20, CTD-2290C23.1, LINC00933, TSACC, AC007238.1, RP11-713H12.1, ZKSCAN5, TFAMP2, PLEKHM3, SLC8B1, OR4E1, VPS28, GABRB2, AC125232.1, SHISAL2B,
RPL21P13, USP47, MRGPRX1, AC004938.5, POC1B, RP11-328C8.2, PABPC1P5, ZNF680P1, C1orf141, AC006499.2, RP11-771F20.1, RPL31P28, RPL7AP58, FCRL3, RPL23AP19, SEPTIN7P7, CTD-2542C24.2, CTD-3018O17.6, RP11-144L1.8, SERPINE3, RP11-242C24.2, ZNF273, RP11-90O23.1, MRPS31P5, RP11-166B14.1,
RPL7AP4, IMPG2, RPS2P44, NDUFAF1, RPL7AP11, RPL3P10, CLUHP11, TENT5C, RP11-959F10.5, DPRXP1, GAPDHP28, GRID1, UCP3, RPL3P8, RP3-453I5.2, RP11-696L21.2, AC019129.1, AC016582.2, FAM227A, ICAM3, RFTN1P1, RPL9P3, ZNF678, FSCN1P1, RP11-428L21.2,
HSP90AA2P, RP11-475E11.2, LYN, RPL3P13, RPL7AP30, ZNF717, ZCCHC2, DRC5, TMPRSS7, PLA2G7, IFITM9P, TWF2, DNAJB7, CSRNP1, EEF1B2P1, TBX6, IGLL3P, RP11-346D6.4, KRT32, TBCK, SUMO2P20, RPL36AP51, AC007679.1, SPRED3, IDSP1,
FGFR1OP2P1, RP11-115L11.1, RPL9P18, TSSK3, SEPTIN7P6, RPL9P30, TEFM, RP1L1, RPL7AP26, RP11-77K12.7, TMEM150B, CTD-2158P22.1, RPL7AP71, NLRC3, TFEB, DSG4, AMYP1, CTA-215D11.4, DNAI7, RPL3P3, TLR3, ODAD4, FAM193A, SLFN5, PABPC1P3,
SAFB, C4orf33, FBXL6, HSPD1P2, RPL7AP14, RPL31P61, CCDC160, CARS1P2, RP13-15M17.1, ZNF728, DUTP2, DBF4B, GLYCTK, PABPC1P7, GS1-393G12.13, RPL3P12, KIF19, INTS11, ZFAND2B, GUSBP5, CYP3A43, OPRM1, NOL12, ZNF782, HSD11B1L,
GAPDHP32, RP11-45H22.1, RPS2P24, RP11-392P7.1, ACTR3BP2, BATF, AP000343.1, RPS6P25, RPL29P25, NARS1, HSP90AA4P, IL11RA, TCEANC, RMND5A, RPL9P32, GIMAP5, RPS2P35, C12orf60, RPL9P28, NDUFB4P11, SNRNP48, WBP2NL, AC004129.9, ARHGEF9, RP11-529F4.1,
RP3-347M6.1, CYTH1, CPO, SYDE2, FAM229A, CLECL1, PKIG, PNPLA6, RP11-16L9.1, WNT9B, SRL, PLEKHF1, PEBP1P2, RP3-486D24.1, GMEB1, RP11-288H12.3, RP11-280O24.3, EEF1B2P3, AC016734.2, EEF1A1P13, PABPC1P4, CNTNAP5, SLC68A1, KB-67B5.12, TFCP2,
MAP4K1, LRRC10, ZNF607, PABPC1P2, MRLN, RPL17P33, UNC13C, TNIP3, RP11-589M2.1, BNIPL, RORA, HNRNPH1P1, NXNL1, RP1-182O16.2, KRR1, IWS1, TSC22D2, RP11-10F11.2, GPR21, MTPAP, MYEOV, CABP4, RP11-229M1.2, GCFC2, DNAH12,
RAET1K, TMEM220, BTNL8, RPL29P19, RPL7P58, CORIN, CTD-2213F21.1, MED6, TRPM1, CTD-2554C21.2, LHFPL5, PABPC3, SRSF12, IGHVII-23-1, ZMYM5, TNFRSF1B, GAPDHP70, MSR1, SEMA4A, RSPO1, ZDHHC11B, TSPAN19, MPHOSPH10, RP3-405J10.2, LRRC49
